# adult antennal mechanosensory and motor center projection neuron

Organism: Drosophila melanogaster
Source: FlyBase phenotype annotations (phenotypic class, or the anatomical structure affected)

Any projection neuron (FBbt:00007392) that receives synaptic input in region some antennal mechanosensory and motor center (FBbt:00003982).

Genes whose perturbation gives this phenotype (3):
- N (Notch): N<55e11> (somatic clone) PMID:23185131
- spdo (sanpodo): spdo<27> (somatic clone) PMID:23185131
- Su(H) (Suppressor of Hairless): Su(H)<del47> (somatic clone) PMID:23185131

Identifier: FBbt:00111661
Synonyms: adult AMMC PN; adult AMMC projection neuron
Parent terms: is a adult subesophageal sensory interneuron; is a projection neuron; part of adult brain
